Organism: Dictyostelium discoideum
Source: Gene Ontology annotations
Aspect: molecular function
Evidence codes: IEA electronic annotation

Genes annotated directly: enables, IEA (4):
DDB_G0284955, DDB_G0279183, ctaA, DDB_G0284849

Further genes annotated to more specific terms (12):
- atp7a (P-type ATPase)
- DDB_G0267924 (Na+/K+ ATPase)
- DDB_G0268810 (magnesium-translocating P-type ATPase)
- DDB_G0269590 (P-type ATPase)
- DDB_G0273235 (P-type ATPase)
- DDB_G0273675 (P-type ATPase)
- DDB_G0284605 (P-type ATPase)
- DDB_G0289473 (P-type ATPase)
- DDB_G0289985 (hypothetical protein)
- ionA (ATPase, P-type cation exchange, alpha subunit)
- patA (P-type ATPase)
- patB (P-type ATPase)

GO term: P-type transmembrane transporter activity
Primary active transporter that auto-phosphorylates (hence P) at a key conserved aspartate residue, generating a conformational change that allows transport of the substrate. Hydrolysis of the phosphorylated Asp residue, catalyzed by the actuator (A) domain, results in another state with occluded substrates. Upon dissociation of Mg2+ and Pi, the enzyme reverts to the initial state, in which the counter-transported substrate is released into the cytosol.
Identifier: GO:0140358
Synonyms: E1-E2 ATPase; P-type ATPase
Parent terms: is a ATPase-coupled transmembrane transporter activity
Child terms with annotated genes: P-type ion transporter activity (12)
